GO term: positive regulation of protein phosphorylation
Species: Canis lupus familiaris
Database: Gene Ontology annotations
Description: Any process that activates or increases the frequency, rate or extent of addition of phosphate groups to amino acids within a protein.
Identifier: GO:0001934
Synonyms: positive regulation of protein amino acid phosphorylation; up regulation of protein amino acid phosphorylation; up-regulation of protein amino acid phosphorylation; upregulation of protein amino acid phosphorylation
Parent terms: is a regulation of protein phosphorylation; is a positive regulation of protein modification process; is a positive regulation of phosphorylation
Regulates: positively regulates protein phosphorylation
Child terms with annotated genes: positive regulation of protein kinase activity (5)
Aspect: biological process
Evidence codes: ISS sequence or structural similarity

Genes annotated directly (3):
- VEGFA (vascular endothelial growth factor A): involved in, ISS
- THPO (thrombopoietin): involved in, ISS
- RAC1 (Rac family small GTPase 1): involved in, ISS

Further genes annotated to more specific terms (5):
FGF1, LEP, PDGFB, RAPGEF2, RHOA
